Organism: Mus musculus
Source: Alliance of Genome Resources disease annotations
Evidence codes: IEA electronic annotation

Associated genes (1):
- Scn3a (sodium channel, voltage-gated, type III, alpha): implicated via orthology, IEA based on SCN3A (Hsa)

Disease: familial focal epilepsy with variable foci 4
A familial focal epilepsy with variable foci that is characterized by onset of focal seizures in the first years of life and that has material basis in heterozygous mutation in the SCN3A gene on chromosome 2q24.
Identifier: DOID:0081424
Synonyms: FFEVF4
Parent terms: is a familial focal epilepsy with variable foci
